# Progressive cerebello-cerebral atrophy ORPHA:247198

Organism: Homo sapiens
Source: Enrichr library Orphanet Augmented 2021
Set type: genes associated with a disease
Resource: http://www.orphadata.org/

Genes (102):
- HERC1 (HECT and RLD domain containing E3 ubiquitin protein ligase family member 1)
- USP8 (ubiquitin specific peptidase 8)
- VCPIP1 (valosin containing protein interacting protein 1)
- BRWD1 (bromodomain and WD repeat domain containing 1)
- VPS13C (vacuolar protein sorting 13 homolog C)
- RPAP2 (RNA polymerase II associated protein 2)
- SCAF11 (SR-related CTD associated factor 11)
- FAM228B (family with sequence similarity 228 member B)
- WDR7 (WD repeat domain 7)
- BOD1L1 (biorientation of chromosomes in cell division 1 like 1)
- DMXL1 (Dmx like 1)
- SMG1 (SMG1 nonsense mediated mRNA decay associated PI3K related kinase)
- PIKFYVE (phosphoinositide kinase, FYVE-type zinc finger containing)
- KMT2C (lysine methyltransferase 2C)
- RICTOR (RPTOR independent companion of MTOR complex 2)
- UBR2 (ubiquitin protein ligase E3 component n-recognin 2)
- CCDC125 (coiled-coil domain containing 125)
- USP34 (ubiquitin specific peptidase 34)
- KPNA5 (karyopherin subunit alpha 5)
- LCOR (ligand dependent nuclear receptor corepressor)
- INTS6 (integrator complex subunit 6)
- ANKRD12 (ankyrin repeat domain 12)
- KANSL1L (KAT8 regulatory NSL complex subunit 1 like)
- CARF (calcium responsive transcription factor)
- SETX (senataxin)
- ZBTB37 (zinc finger and BTB domain containing 37)
- CHD2 (chromodomain helicase DNA binding protein 2)
- CLN5 (CLN5 lysosomal BMP synthase)
- INO80D (INO80 complex subunit D)
- ZNF562 (zinc finger protein 562)
- SYNRG (synergin gamma)
- USF3 (upstream transcription factor family member 3)
- MKLN1 (muskelin 1)
- AP000769
- NIPBL (NIPBL cohesin loading factor)
- GPATCH2L (G-patch domain containing 2 like)
- BCLAF3 (BCLAF1 and THRAP3 family member 3)
- PHC3 (polyhomeotic homolog 3)
- WDPCP (WD repeat containing planar cell polarity effector)
- SLC25A16 (solute carrier family 25 member 16)
- GABPB2 (GA binding protein transcription factor subunit beta 2)
- BLTP1 (bridge-like lipid transfer protein family member 1)
- HMBOX1 (homeobox containing 1)
- SETDB2 (SET domain bifurcated histone lysine methyltransferase 2)
- N4BP2L2 (NEDD4 binding protein 2 like 2)
- REV3L (REV3 like, DNA directed polymerase zeta catalytic subunit)
- HAPSTR1 (HUWE1 associated protein modifying stress responses)
- ZNF451 (zinc finger protein 451)
- BMS1P1 (BMS1 pseudogene 1)
- VPS13B (vacuolar protein sorting 13 homolog B)
- HELZ (helicase with zinc finger)
- BRD10 (bromodomain containing 10)
- VPS53 (VPS53 subunit of GARP complex)
- ZNF383 (zinc finger protein 383)
- ATP9B (ATPase phospholipid transporting 9B)
- PCF11 (PCF11 cleavage and polyadenylation factor subunit)
- SPG11 (SPG11 vesicle trafficking associated, spatacsin)
- ATXN7 (ataxin 7)
- ABHD18 (abhydrolase domain containing 18)
- PLEKHM3 (pleckstrin homology domain containing M3)
- HOOK3 (hook microtubule tethering protein 3)
- SHPRH (SNF2 histone linker PHD RING helicase)
- ARID4A (AT-rich interaction domain 4A)
- DDHD1 (DDHD domain containing 1)
- LNPEP (leucyl and cystinyl aminopeptidase)
- ZNF407 (zinc finger protein 407)
- XRN1 (5'-3' exoribonuclease 1)
- ARIH1 (ariadne RBR E3 ubiquitin protein ligase 1)
- TRPM7 (transient receptor potential cation channel subfamily M member 7)
- AKAP9 (A-kinase anchoring protein 9)
- MYCBP2 (MYC binding protein 2)
- POLK (DNA polymerase kappa)
- SEPSECS (Sep (O-phosphoserine) tRNA:Sec (selenocysteine) tRNA synthase)
- CEP350 (centrosomal protein 350)
- HEATR5B (HEAT repeat containing 5B)
- ZNF292 (zinc finger protein 292)
- UBN2 (ubinuclein 2)
- ASH1L (ASH1 like histone lysine methyltransferase)
- CENPC (centromere protein C)
- MIPOL1 (mirror-image polydactyly 1)
- ATG2B (autophagy related 2B)
- MON2 (MON2 regulator of endosome-to-Golgi trafficking)
- EYS (EGF-like photoreceptor maintenance factor)
- AGO3 (argonaute RISC catalytic component 3)
- HYCC2 (hyccin PI4KA lipid kinase complex subunit 2)
- TNRC6B (trinucleotide repeat containing adaptor 6B)
- RC3H1 (ring finger and CCCH-type domains 1)
- KDM5A (lysine demethylase 5A)
- NOPCHAP1 (NOP protein chaperone 1)
- FNIP1 (folliculin interacting protein 1)
- ATAD2B (ATPase family AAA domain containing 2B)
- SFT2D2 (SFT2 domain containing 2)
- BAZ2B (bromodomain adjacent to zinc finger domain 2B)
- BLOC1S6 (biogenesis of lysosomal organelles complex 1 subunit 6)
- DPP8 (dipeptidyl peptidase 8)
- ZMYM6 (zinc finger MYM-type containing 6)
- PPIP5K2 (diphosphoinositol pentakisphosphate kinase 2)
- NKTR (natural killer cell triggering receptor)
- MTO1 (mitochondrial tRNA translation optimization 1)
- RELCH (RAB11 binding and LisH domain, coiled-coil and HEAT repeat containing)
- FBXL20 (F-box and leucine rich repeat protein 20)
- FRYL (FRY like transcription coactivator)
